hypotrichosis
Rattus norvegicus, Alliance of Genome Resources disease annotations

A hair disease that is characterized by sparse hair on the scalp resulting from abnormal hair follicle development and has material basis in mutations in proteins involved in hair growth, division or proliferation of cells within hair follicles.

Identifier: DOID:4535
Synonyms: Hypotrichoses
Parent terms: is a hair disease
Child terms with annotated genes: autosomal recessive congenital ichthyosis 11 (1); hypotrichosis 15 (1); diphthamide deficiency syndrome (4); hypotrichosis 14 (1); Nicolaides-Baraitser syndrome (2); hypotrichosis 1 (4); hypotrichosis 2 (1); hypotrichosis 4 (2); hypotrichosis 5 (1); hypotrichosis 6 (1); hypotrichosis 7 (1); hypotrichosis 8 (1); hypotrichosis 11 (3); hypotrichosis 12 (1); hypotrichosis 13 (1); congenital hypotrichosis with juvenile macular dystrophy (1); hypotrichosis-lymphedema-telangiectasia syndrome (1); autosomal recessive woolly hair 3 (1); Schopf-Schulz-Passarge syndrome (1); hypohidrotic ectodermal dysplasia (9); alopecia (68)
Evidence codes: IAGP association of genotype and phenotype; IEA electronic annotation; IMP mutant phenotype

Associated genes (4):
- Dsc3 (desmocollin 3): implicated via orthology, IEA based on DSC3 (Hsa)
- Poc1a (POC1 centriolar protein A): implicated via orthology, IEA based on POC1A (Hsa)
- Adam17 (ADAM metallopeptidase domain 17): implicated via orthology, IEA based on ADAM17 (Hsa)
- Dsg4 (desmoglein 4): implicated, IMP PMID:15606503; IAGP PMID:15081105; IAGP PMID:15617564; 1 more | implicated via orthology, IEA based on DSG4 (Hsa)

Further genes annotated to more specific terms (95):
H2-m10.6l, Antxr1, Snrpepl2, Dcaf17, Cldn1, RT1-Ba, Eda, Krt25, Alx4, Vdr, Ctla4, Ahsg, Kdm4b, Dph1, Dph2, Dnmt1, RT1-CE11, St14, Smarca4, Apcdd1, Kdm4a, RT1-CE2, Cdsn, RT1-CE1, Il4,
Ehmt2, Notch4, Il1rn, Esr2, Shoc2, Edaradd, Eps8l3, RT1-M10-ps4, Htra1, Cchcr1, RT1-M2, Mbtps2, Ar, Traf6, Rpl21, C11h3orf52, Trpv3, RT1-Bb, Snrpe, Krt14, Hr, Igf1, RT1-CE16, Lpar6, Hdac7,
Srebf1, Cdh3, Smarca2, Il2, Snrpel1, Zpr1, Kdm5a, Il18, Nfkbia, Prss8, Mx1, Sox18, Ednra, Lef1, Foxn1, Ppp1cb, Kdf1, Hdac1l, Ikbkg, RT1-CE14, Edar, Ovca2, Rbm28, Hrurf, Lss,
Gja1, Liph, RT1-A2, RT1-A1, Hdac1, Krt71, Ptpn22, Kdm4c, RT1-S3, Far2, Hdac2, Wnt10a, Bdnf, Cst6, RT1-B, Mx2, Odc1, Kdm1a, Dph5, Tpmt
